intracellular pH reduction (GO:0051452)
Drosophila melanogaster, FlyEnrichr library GO Biological Process GeneRIF

Set type: genes linked to the term through PubMed papers that mention both

Genes (20):
192347, Cdk1, CG33791, Cog7, E(z), HDAC6, Lsd-2, mbf1, Nmnat, p115, park, Pc, pcm, Pink1, Rab1, Rab4, sau, Scsalpha1, Sik3, sqh
